GO term: H4/H2A histone acetyltransferase complex
Species: Mus musculus
Database: Gene Ontology annotations
Description: A multisubunit complex that catalyzes the acetylation of histones H4 and H2A.
Identifier: GO:0043189
Synonyms: H4/H2A HAT complex
Parent terms: is a H4 histone acetyltransferase complex
Child terms with annotated genes: NuA4 histone acetyltransferase complex (26)
Aspect: cellular component
Evidence codes: IEA electronic annotation

Genes annotated directly (1):
- Mrgbp (MRG/MORF4L binding protein): part of, IEA

Further genes annotated to more specific terms (25):
- Vps72 (vacuolar protein sorting 72)
- Mbtd1 (mbt domain containing 1)
- Actl6b (actin-like 6B)
- Actl6a (actin-like 6A)
- Trrap (transformation/transcription domain-associated protein)
- Kat5 (K(lysine) acetyltransferase 5)
- Yeats4 (YEATS domain containing 4)
- Epc1 (enhancer of polycomb homolog 1)
- Brd8dc (BRD8 domain containing)
- Meaf6 (MYST/Esa1-associated factor 6)
- Actg1 (actin, gamma, cytoplasmic 1)
- Ing3 (inhibitor of growth family, member 3)
- Acte1 (actin, epsilon 1)
- Dmap1 (DNA methyltransferase 1-associated protein 1)
- Ruvbl1 (RuvB-like AAA ATPase 1)
- Morf4l2 (mortality factor 4 like 2)
- Brd8 (bromodomain containing 8)
- Actb (actin, beta)
- Actbl2 (actin, beta-like 2)
- Yeats2 (YEATS domain containing 2)
- Ep400 (E1A binding protein p400)
- Ruvbl2 (RuvB-like AAA ATPase 2)
- Morf4l1 (mortality factor 4 like 1)
- Kat8 (K(lysine) acetyltransferase 8)
- Epc2 (enhancer of polycomb homolog 2)
